Carcinoma of unknown primary
Homo sapiens, DisGeNET, all sources

UMLS: C0220647
Class: Neoplastic Process

Score below 0.1, mostly text-mined (8):
CDKN2A, H3P10, ELK3, EPHB1, MET, SLC6A2, SMUG1, LATS2
